GO term: membrane depolarization during AV node cell action potential
Species: Bos taurus
Database: Gene Ontology annotations
Description: The process in which AV node cardiac muscle cell membrane potential changes in the depolarizing direction from the negative resting potential towards the positive membrane potential that will be the peak of the action potential.
Identifier: GO:0086045
Synonyms: membrane depolarization during atrioventricular node cardiac muscle cell action potential; membrane depolarization during AV node cardiac muscle cell action potential
Parent terms: is a membrane depolarization during cardiac muscle cell action potential; part of AV node cell action potential
Aspect: biological process
Evidence codes: IEA electronic annotation

Genes annotated directly (2):
- TRPM4 (transient receptor potential cation channel subfamily M member 4): involved in, IEA
- SCN5A (sodium voltage-gated channel alpha subunit 5): involved in, IEA
